GO term: carboxy-lyase activity
Species: Schizosaccharomyces pombe
Database: Gene Ontology annotations
Description: Catalysis of the nonhydrolytic addition or removal of a carboxyl group to or from a compound.
Identifier: GO:0016831
Synonyms: decarboxylase activity
Parent terms: is a carbon-carbon lyase activity
Child terms with annotated genes: adenosylmethionine decarboxylase activity (1); diphosphomevalonate decarboxylase activity (1); indole-3-glycerol-phosphate synthase activity (1); ornithine decarboxylase activity (1); orotidine-5'-phosphate decarboxylase activity (1); phosphatidylserine decarboxylase activity (3); phosphopantothenoylcysteine decarboxylase activity (1); phosphoribosylaminoimidazole carboxylase activity (1); pyruvate decarboxylase activity (4); uroporphyrinogen decarboxylase activity (1); oxaloacetate decarboxylase activity (1); 4-hydroxy-3-methoxy-5-polyprenylbenzoate decarboxylase activity (1)
Aspect: molecular function
Evidence codes: IEA electronic annotation

Genes annotated directly: enables, IEA (6):
- coq4 (ubiquinone biosynthesis protein Coq4)
- mvd1 (diphosphomevalonate decarboxylase)
- pdc101 (pyruvate decarboxylase)
- pdc102 (pyruvate decarboxylase)
- pdc201 (pyruvate decarboxylase)
- pdc202 (pyruvate decarboxylase)

Further genes annotated to more specific terms (11):
psd2, psd3, ura4, hal3, psd1, hem12, spe1, ade6, mae2, spe2, trp1
